# response to leucine

Organism: Homo sapiens
Source: Harmonizome dataset GO Biological Process Annotations 2023
Set type: biological process
Association: gene-biological process associations from curated gene annotations
Measurement: association by literature curation

Any process that results in a change in state or activity of a cell or an organism (in terms of movement, secretion, enzyme production, gene expression, etc.) as a result of a leucine stimulus. (Gene Ontology, GO_0043201)

Genes (11):
- KLHL22 (kelch like family member 22)
- LARS1 (leucyl-tRNA synthetase 1)
- MTOR (mechanistic target of rapamycin kinase)
- RPTOR (regulatory associated protein of MTOR complex 1)
- RRAGD (Ras related GTP binding D)
- SESN1 (sestrin 1)
- SESN2 (sestrin 2)
- SESN3 (sestrin 3)
- STAMBPL1 (STAM binding protein like 1)
- UBR1 (ubiquitin protein ligase E3 component n-recognin 1)
- UBR2 (ubiquitin protein ligase E3 component n-recognin 2)

Link: http://amigo.geneontology.org/amigo/term/GO_0043201
